club cell differentiation
Canis lupus familiaris, Gene Ontology annotations

The process in which a relatively unspecialized cell acquires specialized features of a club cell. A club cell is an unciliated epithelial cell found in the respiratory and terminal bronchioles.

Identifier: GO:0060486
Synonyms: Clara cell differentiation
Parent terms: is a lung epithelial cell differentiation
Aspect: biological process
Evidence codes: IEA electronic annotation; ISS sequence or structural similarity

Genes annotated directly (2):
- NFIB (nuclear factor I B): involved in, IEA
- WFDC2 (WAP four-disulfide core domain 2): involved in, ISS
